GO term: Noc4p-Nop14p complex
Species: Candida albicans SC5314
Database: Gene Ontology annotations
Description: A heterodimer associated with precursors of the eukaryotic small ribosomal subunit, including the 90S preribosome; involved in small subunit biogenesis.
Identifier: GO:0030692
Synonyms: Nop7 complex; Nop7 subcomplex
Parent terms: is a Noc complex; part of 90S preribosome; part of preribosome, small subunit precursor
Aspect: cellular component
Evidence codes: IBA biological aspect of ancestor

Genes annotated directly (2):
- NOC4 (ribosome biosynthesis protein): part of, IBA
- NOP14 (snoRNA-binding rRNA-processing protein): part of, IBA
